Compound: ICX5600132
Species: Homo sapiens
Database: Probes & Drugs

Targets (17):
- GABRA1 (gamma-aminobutyric acid type A receptor subunit alpha1): biochemical pActivity 7.07
- GABRA2 (gamma-aminobutyric acid type A receptor subunit alpha2): biochemical pActivity 7.07
- GABRA3 (gamma-aminobutyric acid type A receptor subunit alpha3): biochemical pActivity 7.07
- GABRA4 (gamma-aminobutyric acid type A receptor subunit alpha4): biochemical pActivity 7.07
- GABRA5 (gamma-aminobutyric acid type A receptor subunit alpha5): biochemical pActivity 7.07
- GABRA6 (gamma-aminobutyric acid type A receptor subunit alpha6): biochemical pActivity 7.07
- GABRB1 (gamma-aminobutyric acid type A receptor subunit beta1): biochemical pActivity 7.07
- GABRB2 (gamma-aminobutyric acid type A receptor subunit beta2): biochemical pActivity 7.07
- GABRB3 (gamma-aminobutyric acid type A receptor subunit beta3): biochemical pActivity 7.07
- GABRD (gamma-aminobutyric acid type A receptor subunit delta): biochemical pActivity 7.07
- GABRE (gamma-aminobutyric acid type A receptor subunit epsilon): biochemical pActivity 7.07
- GABRG1 (gamma-aminobutyric acid type A receptor subunit gamma1): biochemical pActivity 7.07
- GABRG2 (gamma-aminobutyric acid type A receptor subunit gamma2): biochemical pActivity 7.07
- GABRG3 (gamma-aminobutyric acid type A receptor subunit gamma3): biochemical pActivity 7.07
- GABRP (gamma-aminobutyric acid type A receptor subunit pi): biochemical pActivity 7.07
- GABRQ (gamma-aminobutyric acid type A receptor subunit theta): biochemical pActivity 7.07
- TSPO (translocator protein): biochemical pActivity 8.4
